Relations of Homo sapiens HOOK2 in MSigDB transcription factor motif sets, through Pathway Commons

HOOK2 has its expression controlled by MYC; SP1; TCF3; ZBTB14; ZIC3.